# Emery-Dreifuss muscular dystrophy

Organism: Homo sapiens
Source: Human Protein Atlas

Genes (6):
- EMD (emerin)
- FHL1 (four and a half LIM domains 1)
- LMNA (lamin A/C)
- SYNE1 (spectrin repeat containing nuclear envelope protein 1)
- SYNE2 (spectrin repeat containing nuclear envelope protein 2)
- TMEM43 (transmembrane protein 43)
